Set: Parkinson Disease
Species: Homo sapiens
Database: Enrichr library DisGeNET
Set type: genes associated with a disease
Resource: https://www.disgenet.org

Genes (1061):
SEPTIN4, SEPTIN5, MARCHF8, ABCA1, ABCA5, ABCA7, ABCB1, ABL1, ACACA, ACAD9, ACE, ACHE, ACMSD, ACO1, ACTB, ADAM10, ADAMTSL1, ADCY5, ADH1C, ADH4, ADH7, ADI1, ADORA2A, ADRB2, AFF1,
AFF2, AGAP1, AGER, AGFG1, AHSA1, AIF1, AIMP2, AKR1A1, AKR1B1, AKT1, ALB, ALDH1A1, ALDH2, AMIGO2, ANG, ANKHD1, ANKK1, ANO3, ANXA5, AOC1, APAF1, APBB1, APH1B, APOA1, APOA1-AS,
APOD, APOE, APP, APRT, AQP1, AQP4, AR, ARFGAP1, ARPC3, ARTN, ASCL1, ASIC2, ASIP, ATF2, ATG7, ATM, ATP13A2, ATP1A3, ATP2C1, ATP6AP2, ATP7A, ATRX, ATXN2, ATXN3, ATXN8,
ATXN8OS, AVP, AXIN1, BACE1, BACE2, BAG5, BAP1, BAX, BCHE, BCKDK, BCL2, BCL2L1, BDNF, BDNF-AS, BIN1, BIN3, BMAL1, BMI1, BMS1, BNIP3L, BORCS7, BORCS7-ASMT, BST1, BUB1B-PAK6, C19orf12,
C4A, C4B, C4B_2, C9orf72, CA8, CAB39L, CACNA1A, CALB1, CALCA, CAPN1, CASC16, CASP3, CASP6, CASP8, CASP9, CAST, CAT, CBLL2, CCDC62, CCDC82, CCK, CCKAR, CCL2, CCL3, CCL5,
CCN2, CCR2, CD14, CD180, CD200, CD200R1, CD2AP, CDC42, CDH8, CDK5, CDK5R1, CDK6, CDKN1A, CDKN2A, CDKN2D, CDNF, CEBPB, CFB, CFP, CHAT, CHCHD10, CHCHD2, CHM, CHMP2B, CHRNA5,
CHRNB3, CHRNB4, CHST1, CIT, CLU, CMA1, CNNM2, CNR1, CNR2, CNTN1, COL13A1, COMT, COQ2, COX10, CP, CPLX1, CRHR1, CRISP2, CRK, CRMP1, CRY2, CRYZ, CSF1R, CSF2, CSNK1D,
CSNK1G2, CSNK1G3, CSRP3, CST3, CTIF, CTNNA3, CTNNBL1, CTSB, CTSC, CTSD, CUL9, CUX1, CWC22, CX3CL1, CX3CR1, CXCL12, CXCL8, CXCR4, CYC1, CYP17A1, CYP1A1, CYP1A2, CYP20A1, CYP2B6, CYP2D6,
CYP2D7, CYP2E1, CYP3A4, CYREN, DAPK1, DAPK2, DAPK3, DAXX, DBH, DBN1, DBNL, DCTN1, DDC, DDIT3, DDIT4, DDRGK1, DDX53, DECR1, DENR, DEPDC7, DGKQ, DLG1, DLG2, DLG4, DMRT1,
DNAH8, DNAJA2, DNAJB1, DNAJB1P1, DNAJB6, DNAJC1, DNAJC13, DNAJC14, DNAJC5, DNAJC6, DNM1L, DNMT1, DPEP1, DRD1, DRD2, DRD3, DRD4, DSCAS, DST, DYNLT3, DYRK1A, E2F1, EDN1, EEF1A2, EGF,
EGLN1, EGR1, EHHADH, EIF2B1, EIF2B2, EIF2B3, EIF2B4, EIF2S2, EIF4A2, EIF4E, EIF4EBP1, EIF4G1, ELAVL4, ELK3, ENDOG, ENDOU, EPHB1, EPHB2, EPHB4, EPO, ERG, ESR1, ESR2, ESRRA, EXOSC6,
F2, F2R, F9, FAAH, FABP3, FADD, FAF1, FAM47E, FAM47E-STBD1, FAS, FASLG, FBP1, FBXO7, FBXW7, FCER2, FEZ1, FGB, FGF2, FGF20, FGF8, FGFR4, FKBP1A, FKBP1AP1, FKBP1AP2, FKBP1AP3,
FKBP1AP4, FKBP4, FLVCR1, FMR1, FOSL2, FOXA1, FOXA2, FOXO1, FOXO3, FSD1, FSD1L, FSIP1, FTL, FUBP1, FUS, FXN, FYN, GABPA, GAD1, GAD2, GAK, GAP43, GAPDH, GATA2, GBA1,
GC, GCG, GCH1, GDF15, GDF5, GDNF, GET3, GFAP, GFPT1, GIGYF2, GJC2, GLI1, GLI2, GLRX, GLUD1, GLUD2, GLUL, GNAL, GPC4, GPNMB, GPR37, GPR65, GPRC5C, GPRC5D, GPX1,
GPX3, GRAP2, GRIN2A, GRIN2B, GRK2, GRK3, GRK5, GRK6, GRM4, GRM5, GRN, GSK3B, GSPT1, GSTA4, GSTK1, GSTM1, GSTM2, GSTO1, GSTO2, GSTP1, GSTT1, H3C1, H3C10, H3C11, H3C12,
H3C2, H3C3, H3C4, H3C6, H3C7, H3C8, HCAR2, HCN3, HCRT, HDAC1, HDAC2, HEPH, HEXA, HFE, HGF, HIF1A, HIP1R, HIVEP3, HLA-A, HLA-B, HLA-DRA, HLA-DRB1, HLA-DRB5, HLF, HMGCR,
HMGXB3, HMOX1, HMOX2, HNF4A, HNMT, HOMER1, HOTAIR, HP, HPGDS, HRH3, HS1BP3, HSD17B10, HSD17B13, HSD17B6, HSD17B7, HSD3B7, HSF1, HSP90AB2P, HSPA1A, HSPA1B, HSPA1L, HSPA4, HSPA5, HSPA8, HSPA9,
HSPB1, HSPB2, HSPB3, HSPD1, HTR1A, HTR1B, HTR2A, HTR6, HTRA1, HTRA2, HTT, IAPP, ICAM1, IDE, IDUA, IFNG, IGF1, IGF1R, IGF2, IGF2R, IGFALS, IL10, IL13RA1, IL18, IL1A,
IL1B, IL1RN, IL23A, IL4, IL6, IL7, INPP5F, INPP5K, INS, INSR, INTS4, IP6K2, IPPK, IREB2, ISYNA1, ITGA8, ITGAM, ITIH1, ITPKB, JPH3, KANSL1, KCNJ4, KCNJ6, KDM6B, KLC1,
KLHDC1, KREMEN1, LAMB2, LAMC2, LAMP2, LAMP3, LBP, LEP, LHFPL2, LIF, LIFR, LIG4, LILRB1, LINC01012, LINC02210, LINC02210-CRHR1, LINC02451, LINGO1, LINGO2, LMNA, LMO3, LMX1A, LMX1B, LOC107987479, LPO,
LRP1, LRP2, LRP8, LRPPRC, LRRK1, LRRK2, LSAMP, LSM2, LTF, LY6E, LYPD5, LYST, MACF1, MAG, MAK16, MANF, MAOA, MAOB, MAP1LC3A, MAP1S, MAP2K4, MAP2K6, MAP3K12, MAP3K13, MAP3K5,
MAP3K8, MAP4K4, MAPK1, MAPK14, MAPK3, MAPK8, MAPK8IP1, MAPT, MAPT-AS1, MARK2, MAT2B, MBD2, MBP, MC1R, MCAT, MCCC1, MCF2L, MCOLN1, MCPH1, MCTS1, MEF2C, MEF2D, MEGF8, MGMT, MICOS10-NBL1,
MIR1224, MIR126, MIR132, MIR133B, MIR137, MIR181A2, MIR185, MIR19B1, MIR205, MIR22, MIR29A, MIR29C, MIR3143, MIR320A, MIR335, MIR34B, MIR34C, MIR433, MIR4519, MIR4697, MIR561, MIR579, MLRL, MLXIP, MMP3,
MMP9, MMRN1, MOG, MOK, MPHOSPH6, MPO, MPZ, MSC, MSRA, MSX1, MT-CO2, MT-CYB, MT-ND1, MT-ND2, MT-ND3, MT-ND4, MT-ND5, MT1E, MTA1, MTG1, MTHFR, MTIF3, MTOR, MTR, MTRR,
MTX1, MUL1, MVP, MX2, MYLIP, MYO5C, MYOC, NACC1, NAGLU, NAT2, NBL1, NCAM1, NCEH1, NCSTN, NDFIP1, NDN, NDUFA1, NDUFA2, NDUFAF2, NDUFV2, NEDD4, NEDD8, NEDD9, NEFL, NEK1,
NELFE, NFE2L2, NFKB1, NGF, NIF3L1, NNMT, NOS1, NOS2, NOS3, NOX1, NPC1, NPC2, NPPB, NPTX2, NPY, NQO1, NQO2, NR1I2, NR2C1, NR4A2, NRF1, NRG1, NRTN, NSF, NTF3,
NTS, NUCKS1, NUDT1, NYX, OGA, OGDH, OPA3, OPTN, OR10A4, PACRG, PAEP, PAK6, PAM, PANK2, PARK10, PARK12, PARK16, PARK3, PARK7, PARL, PARP1, PART1, PAWR, PCMT1, PCNA,
PCNT, PCP4, PCYT1A, PDCD2, PDE10A, PDE1B, PDE7B, PDIA2, PDIA3, PDSS2, PDXK, PDYN, PEBP1, PECAM1, PENK, PER1, PGLYRP1, PGLYRP2, PGLYRP3, PGLYRP4, PGP, PHF1, PHOX2B, PHYHD1, PICALM,
PIK3CA, PIK3CB, PIK3CD, PIK3CG, PIN1, PINK1, PINK1-AS, PIP4P2, PITX3, PLA2G6, PLD2, PLEK, PLG, PLK2, PLXNA4, PM20D1, PMP22, PNO1, PNOC, POLB, POLDIP2, POLG, POMC, PON1, PON2,
POTEF, PPARA, PPARD, PPARG, PPARGC1A, PPID, PPIF, PPIG, PPP1R17, PPP1R9B, PPP2R2B, PQBP1, PRDM2, PRDX2, PRDX3, PRDX5, PREP, PRH2, PRKAR1B, PRKAR2A, PRKD1, PRKN, PRKRA, PRL, PRNP,
PROCR, PROKR2, PRP4K, PRRX2, PRSS53, PRSS55, PSEN1, PSEN2, PSENEN, PSMA2, PSMC4, PSMD11, PSPN, PTBP1, PTEN, PTGS2, PTN, PTPN22, PTPN5, PTPRA, PVALB, PWAR1, PXDNL, QRSL1, RAB1A,
RAB1B, RAB29, RAB39B, RAB3B, RAB6A, RAB6B, RABEP2, RAC1, RAI1, RAN, RAP1B, RAP2B, RASA1, RB1, RBFOX3, RBMS3, REG1A, REL, REM1, REST, RET, RFC1, RGMA, RGS10, RGS2,
RGS9, RHOT1, RIC3, RING1, RIT2, RLS1, RMC1, RMDN1, RMDN2, RMDN3, RNASE1, RNF11, RNF19A, RNF41, ROCK2, ROS1, RPL14, RPL23A, RPL6, RPS27A, RPS8, RPSA, RREB1, RRN3, RTN4R,
S100A10, S100B, SAGE1, SART3, SAT1, SBNO1, SBNO2, SCARB2, SCG3, SCN1A, SCN2A, SCN8A, SCN9A, SEC16A, SEMA5A, SERPINA3, SERPINF1, SGCE, SGK1, SGSM3, SH3GL2, SH3RF1, SHH, SHMT1, SHMT2,
SIAH1, SIGMAR1, SIPA1L2, SIRT1, SIRT2, SIRT3, SIRT7, SKIL, SKP1, SLC11A2, SLC14A2, SLC16A1, SLC16A7, SLC18A2, SLC18A3, SLC19A1, SLC1A1, SLC1A2, SLC20A2, SLC25A28, SLC2A1, SLC2A13, SLC30A10, SLC39A14, SLC40A1,
SLC41A1, SLC45A3, SLC50A1, SLC52A2, SLC6A2, SLC6A3, SLC6A4, SLCO3A1, SLCO6A1, SMG1, SMPD1, SNCA, SNCA-AS1, SNCAIP, SNCB, SNCG, SNRNP70, SNRPF, SOD1, SOD2, SPG11, SPP1, SPPL2C, SPR, SPZ1,
SQSTM1, SREBF1, SRGAP3, SRRM2, SRY, SST, ST13, ST8SIA4, STAB1, STAT4, STBD1, STH, STK35, STK39, STUB1, STX1B, STX6, SUCLA2, SULT1E1, SV2C, SYBU, SYN3, SYNE1, SYNJ1, SYNM,
SYP, SYT11, TAC1, TAF1, TALDO1, TARDBP, TAS1R2, TBC1D9, TBK1, TBP, TCEANC2, TCF3, TCHH, TCIM, TCL1B, TCOF1, TEF, TF, TFAM, TFB1M, TFB2M, TFEB, TFR2, TFRC, TG,
TGFB1, TGFB2, TGM2, TGS1, TH, THAP1, THBS1, THOP1, THY1, TIMM8A, TIMP2, TLE5, TLR2, TLR4, TMC3, TMC3-AS1, TMEM106B, TMEM163, TMEM175, TMEM229B, TMEM230, TNF, TNFRSF14, TNFRSF21, TNK2,
TNKS2, TOMM40, TOR1A, TP53, TPCN2, TPH2, TPM1, TPO, TPPP, TPTE2, TRAF2, TRAF6, TRAP1, TRAPPC4, TREM2, TRIM27, TRIM9, TRPC1, TSC2, TSPO, TTR, TUBA1A, TUBA8, TUBB4A, TUFM,
TWNK, TXN, TXNRD1, TXNRD3, TYR, TYW1B, UBB, UBC, UBE2K, UBE2L3, UBE2S, UBE3A, UCHL1, UCHL3, UCN, UCP2, UGT1A9, ULK1, UMOD, UNC13B, UNC13C, UQCRH, USP1, USP15, USP24,
USP30, USP37, USP40, UTRN, UTS2R, VAPB, VCP, VDAC1, VDR, VEGFA, VHL, VIPR2, VPS13A, VPS13C, VPS26A, VPS29, VPS35, VPS41, VTRNA2-1, WASH6P, WASHC1, WDR45, WNT1, WNT3, WNT5A,
WWOX, XBP1, XIST, XPR1, YWHAH, YWHAZ, ZFP90, ZFPM1, ZGPAT, ZNF165, ZP3
